Transcription factor: ZNF41 (zinc finger protein 41)
Species: Homo sapiens
Database: ChEA3 tissue library, pancreas
Content: genes co-expressed with the factor in samples of this tissue

Co-expressed genes (300):
RAPGEF6, EPS15, ASXL2, STAM2, ATF2, SYNJ1, TRAPPC11, KAT2B, PUM2, WDR47, TASOR, ZFP3, ZNF81, RNF20, BTRC, COG5, MKLN1, CREB1, RABEP1, NSF, FBXL4, AKAP11, RIMOC1, TRAPPC8, KLHL8,
SRBD1, ELK4, SACM1L, ZBTB33, PIGN, PHTF2, TRMT1L, MYO5A, GTF2A1, CHIC1, MANEA, EXOC6, SETX, PDS5A, NCOA3, PTEN, CRNKL1, DCUN1D4, GPHN, SOS2, USP25, RB1, RAB3GAP2, XPO7, RBBP5,
BICRAL, ZFP92, MTNAP1, AP3M1, SACS, ZFP1, DCAF1, USO1, CLOCK, RAP1GDS1, EIF4E3, USP32, KDM1B, GPATCH11, CUL2, ANKRD17, MSL2, ZBTB41, FAM120B, TAF13, SNX13, RNGTT, PPP3CB, EHBP1, SMARCA5,
PPID, PDSS2, NARS1, MTREX, CSNK1G3, ZNF721, UTP25, DCAF6, DICER1, EXOC5, NRDC, DDX6, UBR3, ZMYM4, AGGF1, LYSMD3, PDS5B, PPP2R5C, FBXL3, ATP7A, EFR3A, ZNF484, RAD17, DCLRE1A, VPS54,
ZXDB, VWA8, PPP4R3B, SOAT1, RNF111, PAPOLA, IQGAP1, PIGCP1, THNSL1, FBXO38, TCAIM, NCOA2, VIRMA, STXBP5, MMAA, VAV3, UBP1, WDR48, TEX2, WASHC4, POT1, FBXO30, WWP1, AP1G1, ZBTB38,
ABCD3, RAB6A, METTL15, OPA1, ELP1, GABPA, SHLD2, CHUK, PTPN4, USP45, LCORL, ADAM22, ARHGEF12, USP24, LARS1, EFL1, PIKFYVE, RBL2, DNAJC13, AKAP10, INTS2, GRK3, STAG1, UBR2, ARK2N,
TMEM131, MTMR7, OCRL, RBM18, ZNF227, SOS1, QSER1, HEATR5B, TAF1, TASOR2, WRN, RP11-717K11.2, TBC1D5, TTC21B, LATS1, EPG5, CHM, LIG4, SBNO1, ARFGEF1, USP34, RIC8B, ZBTB44, APC, ASCC3,
POLR3B, WNK1, XPO4, VPS41, PARG, CEP120, CARNMT1, ZNF654, RELCH, ICE1, TBC1D23, WDFY3, RP2, ARHGEF3, EIF4G3, VLDLR, ZNF510, CCNT1, MBLAC2, SEC24B, LMBRD2, FAM114A2, VPS50, PRKD3, NEK1,
ZC3HAV1, KLHL2, ZNF420, DYRK3, ZNF770, MFAP3, UHMK1, ZFAND4, ZHX1, TMEM131L, YTHDF3, GUF1, ARB2A, EXOC2, UMAD1, ZFR, PTER, SOCS4, ENAM, TAOK1, OSBPL8, PPP1R21, MED13, PM20D2, RPS6KC1,
MIOS, TSLIG3A, TRIM23, SKIC3, LNPK, ZNF407, RASGRP1, CNOT6L, BBS9, MARCHF7, CDC73, HBS1L, URI1, MED1, FKTN, PDE8A, PITPNB, PTPN11, IPMK, CTR9, ZNF180, ZFX, KIFBP, SPAST, UBQLN1,
RPRD1A, EFCAB14, ATP2C1, ZNF148, PIK3R4, ZNF449, G3BP2, TMEM178B, AHCTF1, VCPIP1, ZNF718, ENOX2, ZFYVE9, MTM1, PJA2, MED23, API5, MYCBP2, DCAF17, GPD1L, KIF1B, CCSER2, BBS7, SRP72, MMGT1,
CALCOCO2, ZMYND11, PREPL, WDR36, WAPL, DMXL1, KAT14, TRAPPC13, DNAJC6, GRPEL2, CGGBP1, CSNK1G1, KDM7A, WDR7, GPRASP3, PIK3CA, COPS2, BBS10, EYA3, WASHC5, TSLIG3B, CASC3, PABPC1P4, TBC1D19, ACBD5
